Organism: Rattus norvegicus
Source: Gene Ontology annotations
Aspect: biological process
Evidence codes: IEA electronic annotation; ISO sequence orthology; ISS sequence or structural similarity

Genes annotated directly (9):
- Ccr6 (C-C motif chemokine receptor 6): involved in, IEA; ISO
- Spns2 (SPNS lysolipid transporter 2, sphingosine-1-phosphate): involved in, ISO
- Crk (CRK proto-oncogene, adaptor protein): acts upstream of or within, ISO
- Spnl2 (sialophorin like 2): involved in, IEA
- Crkl (CRK like proto-oncogene, adaptor protein): acts upstream of or within, ISO
- Gpr15lg (G protein-coupled receptor 15 ligand): involved in, ISS; ISO
- Ecm1 (extracellular matrix protein 1): acts upstream of or within, ISO
- Spn (sialophorin): involved in, IEA; ISS; ISO
- Spnl1 (sialophorin like 1): involved in, IEA

Further genes annotated to more specific terms (44):
- Ripk3 (receptor-interacting serine-threonine kinase 3)
- Selenok (selenoprotein K)
- Wnk1 (WNK lysine deficient protein kinase 1)
- App (amyloid beta precursor protein)
- Tnfrsf14 (TNF receptor superfamily member 14)
- Oxsr1 (oxidative stress responsive kinase 1)
- Fadd (Fas associated via death domain)
- Tnfsf14 (TNF superfamily member 14)
- Ccl21 (C-C motif chemokine ligand 21)
- Adam17 (ADAM metallopeptidase domain 17)
- Lgals5 (galectin 5)
- Cxcl13 (C-X-C motif chemokine ligand 13)
- Cd69 (Cd69 molecule)
- Itga4 (integrin subunit alpha 4)
- Il27ra (interleukin 27 receptor subunit alpha)
- Xcl1 (X-C motif chemokine ligand 1)
- Cd99l2 (CD99 molecule-like 2)
- Wnt5a (Wnt family member 5A)
- Apod (apolipoprotein D)
- Ripor2
- Ccl5 (C-C motif chemokine ligand 5)
- Adam8 (ADAM metallopeptidase domain 8)
- P4hb (prolyl 4-hydroxylase subunit beta)
- Cxcl10 (C-X-C motif chemokine ligand 10)
- Abl1 (ABL proto-oncogene 1, non-receptor tyrosine kinase)
- Tmem102 (transmembrane protein 102)
- Ascl2 (achaete-scute family bHLH transcription factor 2)
- Aire (autoimmune regulator)
- Rhoa (ras homolog family member A)
- Cd200 (Cd200 molecule)
- Adam10 (ADAM metallopeptidase domain 10)
- Cd200r1 (CD200 receptor 1)
- Itgb3 (integrin subunit beta 3)
- Ccr2 (C-C motif chemokine receptor 2)
- Ccl27 (C-C motif chemokine ligand 27)
- Med23 (mediator complex subunit 23)
- Pycard (PYD and CARD domain containing)
- Stk39 (serine threonine kinase 39)
- Dock8 (dedicator of cytokinesis 8)
- Abl2 (ABL proto-oncogene 2, non-receptor tyrosine kinase)
- Ccl20 (C-C motif chemokine ligand 20)
- Lrch1 (leucine rich repeats and calponin homology domain containing 1)
- Cxcl12 (C-X-C motif chemokine ligand 12)
- Aif1 (allograft inflammatory factor 1)

GO term: regulation of T cell migration
Any process that modulates the frequency, rate or extent of T cell migration.
Identifier: GO:2000404
Synonyms: regulation of T lymphocyte migration; regulation of T-cell migration; regulation of T-lymphocyte migration
Parent terms: is a regulation of lymphocyte migration
Regulates: regulates T cell migration
Child terms with annotated genes: regulation of T cell chemotaxis (15); negative regulation of T cell migration (7); positive regulation of T cell migration (36); regulation of T cell extravasation (6); regulation of thymocyte migration (4)
